Organism: Homo sapiens
Source: Gene Ontology annotations
Aspect: biological process
Evidence codes: IBA biological aspect of ancestor; IDA direct assay; IEA electronic annotation; IMP mutant phenotype; ISS sequence or structural similarity

Genes annotated directly (16):
- EDNRA (endothelin receptor type A): involved in, IEA
- KDR (kinase insert domain receptor): acts upstream of or within, IMP (occurs in umbilical vein endothelium) PMID:23688497
- VEGFA (vascular endothelial growth factor A): acts upstream of or within, IMP (occurs in umbilical vein endothelium) PMID:23688497 | involved in, IMP (occurs in umbilical vein endothelium) PMID:23083510; IMP PMID:23688497
- GDF2 (growth differentiation factor 2): involved in, IDA PMID:20406889; IEA
- DLL4 (delta like canonical Notch ligand 4): involved in, ISS; IEA
- MIR15B (microRNA 15b): acts upstream of, IMP (occurs in umbilical vein endothelium) PMID:23688497
- COL4A1 (collagen type IV alpha 1 chain): involved in, IMP (occurs in retina) PMID:20818663
- NOTCH4 (notch receptor 4): involved in, ISS
- MIR16-1 (microRNA 16-1): acts upstream of, IDA (occurs in umbilical vein endothelium) PMID:23083510
- NRARP (NOTCH regulated ankyrin repeat protein): involved in, IBA
- SHH (sonic hedgehog signaling molecule): involved in, ISS
- SEMA3E (semaphorin 3E): involved in, ISS; IEA
- ENG (endoglin): involved in, IEA; ISS PMID:8194490
- NRP1 (neuropilin 1): involved in, ISS (happens during hindbrain development; occurs in endothelial cell); ISS (occurs in hindbrain; occurs in retina) PMID:24401374
- SFRP2 (secreted frizzled related protein 2): involved in, ISS; IEA
- TGFBR2 (transforming growth factor beta receptor 2): involved in, ISS

Complexes and other annotated entities (1):
- Vascular endothelial growth factor A complex: involved in, IMP PMID:23688497

GO term: branching involved in blood vessel morphogenesis
The process of coordinated growth and sprouting of blood vessels giving rise to the organized vascular system.
Identifier: GO:0001569
Parent terms: is a branching morphogenesis of an epithelial tube; part of angiogenesis
